Organism: Arabidopsis thaliana
Source: Gene Ontology annotations
Aspect: biological process
Evidence codes: IMP mutant phenotype

Genes annotated directly (1):
- AT4G32060 (calcium-binding EF hand family protein): acts upstream of or within, IMP PMID:26530087

GO term: negative regulation of mitochondrial calcium ion concentration
Any process that decreases the concentration of calcium ions in mitochondria.
Identifier: GO:0051562
Synonyms: mitochondrial calcium ion concentration reduction; reduction of calcium ion concentration in mitochondria; reduction of calcium ion concentration in mitochondrion; reduction of mitochondrial calcium ion concentration
Parent terms: is a mitochondrial calcium ion homeostasis
